Compound: PHENAMAZOLINE
Species: Homo sapiens
Database: Probes & Drugs

Targets (6):
- ADRA2B (adrenoceptor alpha 2B): biochemical pActivity 7.14
- MAOB (monoamine oxidase B): biochemical pActivity 7.48
- ADRA2A (adrenoceptor alpha 2A): biochemical pActivity 7.14
- ADRA2C (adrenoceptor alpha 2C): biochemical pActivity 7.14
- MAOA (monoamine oxidase A): biochemical pActivity 7.48
- NISCH (nischarin): biochemical pActivity 7.5; cellular pActivity 9.3
